Organism: Homo sapiens
Source: Enrichr library Enrichr Users Contributed Lists 2020
Set type: gene lists contributed by users
Resource: https://maayanlab.cloud/Enrichr

Genes (97):
- EREG (epiregulin)
- SEL1L (SEL1L adaptor subunit of SYVN1 ubiquitin ligase)
- METTL2B (methyltransferase 2B, tRNA N3-cytidine)
- RAP2A (RAP2A, member of RAS oncogene family)
- TSC22D1 (TSC22 domain family member 1)
- TPBG (trophoblast glycoprotein)
- PLIN2 (perilipin 2)
- AMIGO2 (adhesion molecule with Ig like domain 2)
- MCL1 (MCL1 apoptosis regulator, BCL2 family member)
- PSAT1 (phosphoserine aminotransferase 1)
- NFKBIZ (NFKB inhibitor zeta)
- TXNRD1 (thioredoxin reductase 1)
- GBP2 (guanylate binding protein 2)
- GCLM (glutamate-cysteine ligase modifier subunit)
- SLCO2B1 (solute carrier organic anion transporter family member 2B1)
- GPR180 (G protein-coupled receptor 180)
- EYA4 (EYA transcriptional coactivator and phosphatase 4)
- KLF6 (KLF transcription factor 6)
- CXCL2 (C-X-C motif chemokine ligand 2)
- SLC38A2 (solute carrier family 38 member 2)
- LRP12 (LDL receptor related protein 12)
- CDC42BPA (CDC42 binding protein kinase alpha)
- SCRT2 (scratch family transcriptional repressor 2)
- NIPAL2 (NIPA like domain containing 2)
- TMEM87B (transmembrane protein 87B)
- CXCL3 (C-X-C motif chemokine ligand 3)
- AKR1C4 (aldo-keto reductase family 1 member C4)
- GBP3 (guanylate binding protein 3)
- FOS (Fos proto-oncogene, AP-1 transcription factor subunit)
- AKR1C3 (aldo-keto reductase family 1 member C3)
- LAMP3 (lysosome associated membrane protein 3)
- GFPT1 (glutamine--fructose-6-phosphate transaminase 1)
- NXPE3 (neurexophilin and PC-esterase domain family member 3)
- ST6GAL1 (ST6 beta-galactoside alpha-2,6-sialyltransferase 1)
- KLHL29 (kelch like family member 29)
- AKR1C2 (aldo-keto reductase family 1 member C2)
- ATP2B1 (ATPase plasma membrane Ca2+ transporting 1)
- HILPDA (hypoxia inducible lipid droplet associated)
- GCLC (glutamate-cysteine ligase catalytic subunit)
- MEGF9 (multiple EGF like domains 9)
- CAMK2D (calcium/calmodulin dependent protein kinase II delta)
- HMOX1 (heme oxygenase 1)
- NAV3 (neuron navigator 3)
- CSGALNACT2 (chondroitin sulfate N-acetylgalactosaminyltransferase 2)
- SRPK1 (SRSF protein kinase 1)
- FAM156A (family with sequence similarity 156 member A)
- TBL1Y (transducin beta like 1 Y-linked)
- KIAA1217 (KIAA1217)
- PTX3 (pentraxin 3)
- INSIG1 (insulin induced gene 1)
- SLC7A11 (solute carrier family 7 member 11)
- CXCL1 (C-X-C motif chemokine ligand 1)
- POPDC3 (popeye domain cAMP effector 3)
- MAP2 (microtubule associated protein 2)
- SPRY2 (sprouty RTK signaling antagonist 2)
- EGFR (epidermal growth factor receptor)
- AGTPBP1 (ATP/GTP binding carboxypeptidase 1)
- ELOVL7 (ELOVL fatty acid elongase 7)
- XPOT (exportin for tRNA)
- TCEA1 (transcription elongation factor A1)
- PTPDC1 (protein tyrosine phosphatase domain containing 1)
- AREG (amphiregulin)
- AKR1C1 (aldo-keto reductase family 1 member C1)
- TRIM16L (tripartite motif containing 16 like (pseudogene))
- GSR (glutathione-disulfide reductase)
- MAP1B (microtubule associated protein 1B)
- EGR1 (early growth response 1)
- ROCK2 (Rho associated coiled-coil containing protein kinase 2)
- HK2 (hexokinase 2)
- TMEM170B (transmembrane protein 170B)
- SOWAHC (sosondowah ankyrin repeat domain family member C)
- FAM156B (family with sequence similarity 156 member B)
- TRIM16 (tripartite motif containing 16)
- TNFSF15 (TNF superfamily member 15)
- CLDN1 (claudin 1)
- OLAH (oleoyl-ACP hydrolase)
- TMX3 (thioredoxin related transmembrane protein 3)
- MGAT5 (alpha-1,6-mannosylglycoprotein 6-beta-N-acetylglucosaminyltransferase)
- METTL2A (methyltransferase 2A, tRNA N3-cytidine)
- POU2F2 (POU class 2 homeobox 2)
- IDH1 (isocitrate dehydrogenase (NADP(+)) 1)
- PAG1 (phosphoprotein membrane anchor with glycosphingolipid microdomains 1)
- GPR155 (G protein-coupled receptor 155)
- SRXN1 (sulfiredoxin 1)
- ME1 (malic enzyme 1)
- HSPA13 (heat shock protein family A (Hsp70) member 13)
- GPAT3 (glycerol-3-phosphate acyltransferase 3)
- FKTN (fukutin)
- TEAD1 (TEA domain transcription factor 1)
- PANX2 (pannexin 2)
- GBP1 (guanylate binding protein 1)
- TBL1X (transducin beta like 1 X-linked)
- KDM7A (lysine demethylase 7A)
- CLGN (calmegin)
- SLC6A6 (solute carrier family 6 member 6)
- ASNS (asparagine synthetase (glutamine-hydrolyzing))
- CEBPG (CCAAT enhancer binding protein gamma)

Set: TV UPREG
